Organism: Homo sapiens
Source: miEAA, miRTarBase mature

microRNAs (49):
- hsa-miR-6083
- hsa-miR-3911
- hsa-miR-23b-3p
- hsa-miR-1248
- hsa-miR-23a-3p
- hsa-miR-4778-3p
- hsa-miR-124-5p
- hsa-miR-6892-3p
- hsa-miR-378j
- hsa-miR-1908-5p
- hsa-miR-578
- hsa-miR-642a-5p
- hsa-miR-2276-5p
- hsa-miR-4446-5p
- hsa-miR-1290
- hsa-miR-4635
- hsa-miR-663a
- hsa-miR-4255
- hsa-miR-526b-5p
- hsa-miR-142-3p
- hsa-miR-511-3p
- hsa-miR-567
- hsa-miR-7-5p
- hsa-miR-223-5p
- hsa-miR-181a-5p
- hsa-miR-3167
- hsa-miR-6839-5p
- hsa-miR-1237-3p
- hsa-miR-92a-3p
- hsa-miR-4749-5p
- hsa-miR-595
- hsa-miR-548az-5p
- hsa-miR-147a
- hsa-miR-1243
- hsa-miR-4706
- hsa-miR-6787-5p
- hsa-miR-876-5p
- hsa-miR-211-3p
- hsa-miR-548t-5p
- hsa-miR-6867-5p
- hsa-miR-9-3p
- hsa-miR-96-3p
- hsa-miR-644a
- hsa-miR-574-5p
- hsa-miR-20a-5p
- hsa-miR-297
- hsa-miR-6868-3p
- hsa-miR-204-3p
- hsa-miR-6875-3p

microRNA set: RGS5
